GO term: histone H3R26 arginine deiminase activity
Species: Bos taurus
Database: Gene Ontology annotations
Description: Catalysis of the reaction: H2O + histone H3 L-arginyl (position 26)= histone H3 L-citrullyl (position 26) + NH4+, resulting in histone H3 citrullination at position 26.
Identifier: GO:0140798
Synonyms: H3-R26 citrullination; histone H3-R26 arginine deiminase activity; histone-arginine deiminase activity (H3-R26 specific)
Parent terms: is a histone H3 arginine deiminase activity
Aspect: molecular function
Evidence codes: IEA electronic annotation

Genes annotated directly (1):
- PADI4 (peptidyl arginine deiminase 4): enables, IEA
